Gene list: lipid biosynthetic process (GO:0008610)
Species: Caenorhabditis elegans
Database: WormEnrichr library Coexpression Predicted GO Biological Process 2018
Set type: genes predicted for the term from their co-expression with genes already linked to it

Genes (200):
aagr-2, abcf-3, acl-8, acly-2, acox-1.3, acs-1, algn-8, app-1, atad-3, bckd-1B, C01F1.6, cars-1, cct-4, cdc-48.1, cdc-48.2, ced-3, cept-2, cgh-1, chc-1, clh-5, clh-6, clk-2, cogc-1, col-178, col-179,
col-19, col-20, copb-1, copg-1, coq-8, cox-15, cpar-1, cpb-1, cpb-3, cpg-1, cpg-2, cpl-1, cpr-6, cra-1, csr-1, ctns-1, cul-3, cye-1, cyld-1, cyp-31A2, dab-1, daf-41, dagl-2, ddl-3, disl-2,
dna-2, dro-1, ears-1, eelo-2, egg-4, eif-2A, elli-1, erfa-1, erfa-3, exos-4.2, F25G6.9, F26F2.7, F44E7.4, farl-11, fars-1, fat-6, fkb-6, fln-1, gfat-1, gfat-2, gla-3, gld-1, glh-2, gmps-1, gpi-1,
gsy-1, haf-2, him-3, him-6, hip-1, hmt-1, hpo-9, hrde-1, hsp-1, hsp-6, hsp-60, hsp-90, iars-2, ife-3, ima-1, ima-2, inpp-5K, ipla-1, K04C1.5, K12D12.5, kars-1, kat-1, kca-1, ldp-1, let-754,
letm-1, lin-41, marc-6, mars-1, mdh-1, mlst-8, mogs-1, mppb-1, mre-11, mrp-4, mrp-7, msh-6, mut-14, nars-1, nmrk-1, nos-1, npl-4.2, npp-14, npp-9, nra-2, ntl-2.2, nud-1, nuo-5, ocrl-1, odr-8,
par-4, pas-4, pas-7, pgap-1, pgm-1, pifk-1A, pigk-1, pitr-1, plk-2, ppfr-4, pph-5, ppw-1, prel-3, prg-1, prmt-5, psme-4, puf-3, puf-5, puf-8, pygl-1, qns-1, rga-3, rme-1, rme-2, rme-8,
rml-1, rnp-8, rpl-11.1, rpn-1, rpn-2, rpn-5, rps-4, rtel-1, sart-3, sdha-2, sec-23, sec-31, sep-1, skih-2, skpo-1, spl-1, sptl-1, sqv-1, sqv-2, sqv-4, sqv-5, sqv-6, sti-1, T04A8.7, T05H10.1,
T09F3.2, T25B9.9, tars-1, tat-3, tbcd-1, tdc-1, tsn-1, tufm-2, uba-1, ufd-3, vacl-14, vha-7, vit-6, vps-35, vps-54, wago-4, wars-1, wrn-1, Y119D3B.14, Y50D4B.4, Y54E2A.4, Y57A10A.31, zipt-7.1, zwl-1, zyg-9
